# UDP-glucuronate biosynthetic process

Organism: Drosophila melanogaster
Source: Gene Ontology annotations
Aspect: biological process
Evidence codes: IDA direct assay; IEA electronic annotation; IMP mutant phenotype

The chemical reactions and pathways resulting in the formation of UDP-glucuronate, a substance composed of glucuronic acid in glycosidic linkage with uridine diphosphate.

Genes annotated directly (1):
- sgl (sugarless): involved in, IMP PMID:9217004; IDA PMID:9862465; IEA

Identifier: GO:0006065
Synonyms: UDP-glucuronate anabolism; UDP-glucuronate biosynthesis; UDP-glucuronate formation; UDP-glucuronate synthesis
Parent terms: is a nucleotide-sugar biosynthetic process; is a carboxylic acid biosynthetic process; is a UDP-glucuronate metabolic process
